P8.p hermaphrodite
Caenorhabditis elegans, WormBase anatomy annotations

Identifier: WBbt:0008133
Parent terms: is a P8.p; is a vulval precursor cell

Genes expressed here (64):
- acds-10 (Acyl-CoA dehydrogenase family member 11): WBPaper00026909
- alg-1 (Protein argonaute-1): WBPaper00034755
- alx-1 (Apoptosis-linked gene 2-interacting protein X 1): WBPaper00026869
- apr-1 (Adenomatous polyposis coli protein;Adenomatous polyposis coli protein-related protein 1): WBPaper00003991
- atg-4.1 (Cysteine protease atg-4.1): WBPaper00029055
- bar-1 (Beta-catenin/armadillo-related protein 1): WBPaper00003200
- ceh-20 (Homeobox protein ceh-20): WBPaper00025016; WBPaper00028766; WBPaper00035102
- chw-1 (CHp/Wrch Rho-like protein homolog): WBPaper00047137
- cki-1 (Cyclin-dependent kinase inhibitor 1): WBPaper00003201; WBPaper00029059
- cki-2 (Cyclin-dependent kinase inhibitor domain-containing protein): WBPaper00034720
- dab-1 (PID domain-containing protein): WBPaper00006219
- daf-12 (Nuclear hormone receptor HR3;Nuclear hormone receptor family member daf-12): WBPaper00004181
- ddb-1 (DNA damage-binding protein 1): WBPaper00028868
- dpl-1 (Transcription factor dpl-1): WBPaper00004635
- dpy-22 (Mediator of RNA polymerase II transcription subunit 12): WBPaper00005632
- ect-2 (Protein ECT2): WBPaper00026774
- egl-18 (Putative transcription factor egl-18): WBPaper00005609
- eor-1 (C2H2-type domain-containing protein;Zinc finger protein): WBPaper00005344
- eor-2 (EOR-2): WBPaper00005344
- eps-8 (SAM domain-containing protein;SH3 domain-containing protein): WBPaper00027626
- evl-20 (ADP-ribosylation factor-like protein 2): WBPaper00005256
- gon-14 (HAT C-terminal dimerization domain-containing protein): WBPaper00026963
- lag-2 (Protein lag-2): WBPaper00006450
- let-23 (Receptor tyrosine-protein kinase let-23;receptor protein-tyrosine kinase): WBPaper00002436; WBPaper00003566
- let-418 (Protein let-418): WBPaper00004491
- let-502 (Rho-associated protein kinase let-502): WBPaper00041530
- let-60 (Ras protein let-60): WBPaper00003049
- let-765 (Protein strawberry notch homolog): WBPaper00036029
- lin-12 (lin-12/Notch intracellular domain): WBPaper00003203; WBPaper00002277; WBPaper00041920
- lin-13 (Zinc finger protein lin-13): uncertain, WBPaper00004202
- lin-14 (Protein lin-14): WBPaper00001137; WBPaper00001468
- lin-25 (Protein lin-25): WBPaper00003330
- lin-31 (Protein lin-31): WBPaper00003078; WBPaper00004442
- lin-35 (Retinoblastoma-like protein homolog lin-35): WBPaper00003329
- lin-36 (Protein lin-36): WBPaper00003632
- lin-39 (Homeobox protein lin-39): WBPaper00001767; WBPaper00003007; WBPaper00027035; 1 more
- lin-53 (putative histone-binding protein lin-53): WBPaper00003329
- lip-1 (Dual specificity protein phosphatase lip-1): WBPaper00004542
- mab-5 (Homeobox protein mab-5): WBPaper00001798
- mir-84 (ncRNA): WBPaper00025025
- nhr-25 (Nuclear hormone receptor family member nhr-25): WBPaper00024419
- osm-11 (Notch ligand osm-11): WBPaper00032102
- plx-1 (Sema domain-containing protein): WBPaper00005257; WBPaper00025240
- pry-1 (Axin-like protein pry-1): WBPaper00005278
- puf-8 (PUM-HD domain-containing protein): WBPaper00028346
- ref-2 (Zinc finger transcription factor ref-2): WBPaper00005355
- sel-1 (S5 DRBM domain-containing protein): WBPaper00002660
- sel-2 (Putative neurobeachin homolog): WBPaper00028987 | uncertain, WBPaper00005281
- sel-8 (Protein lag-3): WBPaper00004207
- sem-4 (Spalt-like protein sem-4): WBPaper00004300
- sem-5 (Sex muscle abnormal protein 5): WBPaper00027119
- set-1 (Histone-lysine N-methyltransferase set-1;SET domain-containing protein): WBPaper00005352
- set-16 (PHD-type domain-containing protein): WBPaper00035979
- set-2 (Histone-lysine N-methyltransferase set-2): WBPaper00032309; WBPaper00035979
- smo-1 (Small ubiquitin-related modifier): WBPaper00024467
- smp-1 (Sema domain-containing protein;Semaphorin-1A): WBPaper00025240
- sop-3 (Mediator complex subunit 1;Mediator of RNA polymerase II transcription subunit 1.1): WBPaper00004616
- sur-2 (Mediator of RNA polymerase II transcription subunit 23): WBPaper00002286
- sur-5 (Acetoacetyl-CoA synthetase): WBPaper00003142
- trr-1 (Transcription-associated protein 1): WBPaper00013412
- unc-62 (Homeobox protein unc-62): WBPaper00029055; WBPaper00035102
- vav-1 (Protein vav;Protein vav-1): WBPaper00026909
- vrk-1 (Serine/threonine-protein kinase VRK1): WBPaper00035100
- wdr-5.1 (WD repeat-containing protein wdr-5.1): WBPaper00032309
